Organism: Homo sapiens
Source: DSigDB
Evidence: approved drug, PubChem bioassay activity

Targets (4):
- ABCB1 (ATP binding cassette subfamily B member 1)
- HRH1 (histamine receptor H1)
- KCNH2 (potassium voltage-gated channel subfamily H member 2): Potency 8.9125 uM
- PAX8 (paired box 8)

Compound: PYRILAMINE MALEATE
